# dry eye syndrome

Organism: Drosophila melanogaster
Source: Alliance of Genome Resources disease annotations
Evidence codes: IEA electronic annotation

A lacrimal apparatus disease that is characterized by persistent irritation or burning of the coreneal surface.

Associated genes (18):
- azot (ahuizotl): marker via orthology, IEA based on CALML5 (Hsa)
- CG1941 (uncharacterized protein): implicated via orthology, IEA based on Awat2 (Mmu)
- CG1946 (uncharacterized protein): implicated via orthology, IEA based on Awat2 (Mmu)
- CG5065 (uncharacterized protein): implicated via orthology, IEA based on Far2 (Mmu)
- Dgat2 (Diacylglycerol O-acyltransferase 2): implicated via orthology, IEA based on Awat2 (Mmu)
- Drip (drip): implicated via orthology, IEA based on Aqp5 (Mmu)
- Eglp1 (Entomoglyceroporin 1): implicated via orthology, IEA based on Aqp5 (Mmu)
- Eglp2 (Entomoglyceroporin 2): implicated via orthology, IEA based on Aqp5 (Mmu)
- Eglp4 (Entomoglyceroporin 4): implicated via orthology, IEA based on Aqp5 (Mmu)
- Hml (Hemolectin): implicated via orthology, IEA based on MUC5AC (Hsa), Muc5ac (Mmu), Muc5ac (Rno) | marker via orthology, IEA based on MUC5AC (Hsa)
- Muc11A (Mucin 11A): marker via orthology, IEA based on MUC1 (Hsa)
- Muc12Ea (Mucin 12Ea): marker via orthology, IEA based on MUC1 (Hsa)
- Prip (prip): implicated via orthology, IEA based on Aqp5 (Mmu)
- Sod1 (Superoxide dismutase 1): implicated via orthology, IEA based on Sod1 (Mmu)
- Sod3 (Superoxide dismutase 3): implicated via orthology, IEA based on Sod1 (Mmu)
- Tehao (tehao): marker via orthology, IEA based on TLR2 (Hsa), TLR4 (Hsa)
- Tl (Toll): marker via orthology, IEA based on TLR2 (Hsa), TLR4 (Hsa)
- Toll-9 (Toll-9): marker via orthology, IEA based on TLR2 (Hsa)

Further genes annotated to more specific terms (16):
cact, CAH1, CAH3, CG5886, Cyp312a1, Cyp4ad1, Cyp4ae1, dve, E2f1, emc, fw, glo, Ho, Hr3, spo, spok

Identifier: DOID:10140
Synonyms: dry eye disease; dry eye syndromes; tear film insufficiency
Parent terms: is a lacrimal apparatus disease
Child terms with annotated genes: Sjogren's syndrome (17)
